Gene set: SW 900
Species: Homo sapiens
Database: Harmonizome dataset Klijn et al., Nat. Biotechnol., 2015 Cell Line Gene Expression Profiles
Set type: cell line
Association: gene-cell line associations by differential expression of gene across cell lines
Measurement: gene expression by RNA-seq

High expression (576):
LAP3, OASL, ETV1, FBXW11, TCN2, BRD1, FAF2, KIF7, PSAP, BOD1L1, ZC3HAV1, DDX60, DDX41, ZFYVE28, RNF213, OAS3, MX2, EIF2AK2, KLHL5, LTBP3, TRIM25, FAM89B, IFI27, OAS2, RIGI,
HERC6, HELZ2, CCDC92, BLZF1, PARP14, DDX11, RUFY1, PARP9, OSBPL8, STAT2, SAMHD1, LOC100294362, ADAR, ALG12, ISG15, RPH3AL, PNPT1, AHR, PELO, ITGA1, PARP10, PDS5A, CNOT6, MTERF4, DENND5B,
DHX58, SAMD9L, N4BP1, IQSEC2, LOC90834, IDS, DNM1L, GRB10, RASAL2, DNAH5, ZNFX1, LRP5, VAC14, CCNJL, SLC15A3, TXNIP, CANX, HPS3, UBE2E3, MAML1, SLC30A9, ALS2, IFI6, DTX3L, ATN1,
GFM2, SQSTM1, LY6E, NBPF10, PLIN2, RICTOR, TLDC2, TNFRSF1A, MX1, SLC25A28, CNIH3, GORAB, PTPRE, ZBTB4, TNFSF13B, FAXC, STC2, LOC100506411, ZBED4, ATP8B3, OCIAD1, ETNK1, ZSWIM8, CDC50A, UBE2L6,
PIM3, CSGALNACT2, COPS8, CAPN2, B4GALNT3, RANBP17, RASD1, USP18, CHMP6, LAMP3, SEC23IP, LMAN2, BDP1, LZTS2, IFIH1, WDR11, TMEM63A, OSMR, STIM2, IPO8, MGAT4B, SLC37A2, HMGB3, SPTB, CDC42EP3,
ZSWIM8-AS1, NRP1, ABR, MERTK, IFIT1, PHC2, ARID4B, NTN4, KIAA1191, ARHGAP35, IFIT3, CDC73, CREBRF, SPATS2L, TRAPPC13, BAG3, CCDC149, IFI16, ADAM15, IRF9, POLK, COG2, CHMP5, IFIT2, DDX60L,
CD99L2, PLSCR1, CLK4, OAS1, ZNF154, SCNN1A, SRGAP2, YOD1, ARAP2, LRP5L, ACADVL, DNAH2, ADAM8, DUSP6, CRPPA, RAB3GAP2, SREK1, SCARF1, TRIM52, POC5, AFAP1-AS1, BST2, IFITM1, SLC25A27, PLEKHA5,
MAP3K9, E2F7, STAT1, ITGA2, CACNA1H, GUSBP1, LGALS3BP, ENTPD3, SLC37A3, PNKP, EPS8, SFXN1, BICD1, RAI1, RPS6KC1, LPCAT1, CKMT2-AS1, RASSF8, TXNDC17, HIPK2, GTSE1, SHFL, PHLDA1, ZNF436, CYP1B1,
FAM193B, CPEB4, ITGA10, DEPDC1B, RBPJ, ALG1L1P, FHOD1, MAP3K12, CIT, KLHL20, MIER3, BCL3, TMEM140, RAB24, LOC150776, TGFB2, TAPT1-AS1, STRIP2, LGALS8, CENPK, TBC1D19, AEBP2, HERC5, ALDH7A1, GBA2,
ZBED6, CERS2, CD302, DDX24, USF1, PARP12, RCOR3, ODR4, TROAP, PPWD1, ARHGAP27P1, IRF7, MAP3K5, SAR1A, VAC14-AS1, NFKBIZ, PLXNB3, OGFRL1, PCNX2, RANBP6, MED21, ASPH, DNMBP, FUCA1, TMEM33,
SNED1, PGM5P2, IPO9, WASHC4, TAPBPL, CD109, JPH3, GOLGA7B, IFI35, SPAG9, TRIM8, MBIP, CCDC125, LOC100507002, PML, TK2, NDUFS4, JAK2, DLG4, NME7, SELENOP, CPEB2, SOCS3, C4B_2, RAB28,
QSOX1, NAPA, SIPA1L2, CCDC152, PLEKHH2, COMMD3, SMG7, TNS2, CFB, ZNF384, C4B, C4A, TSPAN17, PARP11, RGL1, DNAH3, MAPKAPK5, HIGD2A, SHB, TMEM167A, SESN3, TNKS2, SNORD96A, STX1A, OSBPL3,
KRAS, EGLN2, KIAA0513, COMMD3-BMI1, PHF12, SKAP2, PRKAA1, EML4, DDX23, SPRING1, ARF3, OTUB2, UBA7, MBOAT7, ATP2B1, PRRC2C, LYPLAL1, ZFYVE16, LRCH4, FBXL5, PMAIP1, NHLRC2, MBD5, SDE2, TRANK1,
TUG1, SLC20A1, DHRS3, SPDL1, VEZF1, RGS14, FERRY3, SBNO2, LOC653739, PLEKHB2, HNRNPH1, TMEM161B, SCP2, FAM20A, ARL9, CAMK2D, FGFR1OP2, FAM131B, APLP2, SCN1B, SRGAP2B, RNASEK, GOLM1, TOR1AIP1, SLC4A2,
LCOR, RSPRY1, CLASP1, EXOC1, PPP4R1L, RO60, TPR, SEC24C, PPP1R12A, BMI1, NVL, DROSHA, ACHE, ZNF678, IL6ST, RPL13AP20, VWA5A, LINC00342, ERGIC2, SMIM15, HPS1, F2RL1, LIMCH1, PLXND1, GUK1,
WARS1, PRKAB1, TRIM56, RFC1, BAHCC1, NPTN, STXBP4, ECHDC2, CALCOCO1, ZNF274, TNFRSF21, IFITM3, YARS2, PLAA, CHEK2, IRX5, CCNT2, ASB3, MALAT1, GBF1, GPR75-ASB3, DNAJA1, UBTD2, MAGI1, CCDC127,
RUSC1, BAIAP2-DT, AKAP10, ITGA7, TOP1, ACAD8, HNRNPAB, AHCYL2, NSD1, LOC374443, POLR2B, LCORL, HES1, NAMPT, NECAP1, PHF23, METTL13, RAB4B-EGLN2, FBXO28, DHX32, UIMC1, CTSO, DAGLA, APOL6, CRYBG1,
RNF10, SUCO, TOGARAM1, TRIO, TMEM165, ZC3H11A, ANTXR2, TTC28, LOC654342, SSH1, AHNAK2, GPBP1, C9orf72, SEPTIN4, CTSA, PRPF3, ZDHHC7, GPCPD1, FRYL, LRP6, B4GALT7, SEMA6B, SH3PXD2A, PACRGL, PBXIP1,
BMF, SLC22A23, MECP2, SAMD9, FAHD2A, PCDHB13, DNMBP-AS1, FBXO32, RMND5B, TXK, ATG14, GPRIN1, RAD51AP1, ZFYVE26, ETFRF1, TRIB2, SPRED2, CFP, IRF2BPL, WDR1, SECISBP2L, MIRLET7BHG, NUB1, ANGPTL6, RNF44,
DENND4C, SDHA, ETV7, TRIM14, TSC22D1, GEM, MRNIP, LPXN, SPRED3, SLU7, OSBPL7, SP100, ATF7, NRIP1, PEX19, CLIC2, KRR1, PI4KB, TIPARP, PYROXD2, RUNX2, ASPM, BCL6, GCC2, COL1A1,
TTN-AS1, SPRY1, AMIGO2, C10orf55, PON2, MCMBP, CCNG1, SCPEP1, TBC1D9B, CTC1, NCAPG, VEZT, WDR19, ATP6V0E1, TFPI, UBE2K, GNS, CAB39, INPP5F, UBN2, PPP1R12C, ANAPC4, OTUD7B, MIR3614, PDE5A,
CST3, BRD9, ZFAND5, CYB5R1, NNT, EXOC8, LACC1, RAB37, PRKAR1A, PLAU, ARHGAP42, MIR3605, MIR4709, ZNF354B, NHERF2, BRSK1, ISG20, TMEM131, CD63, S100A6, CLGN, KMT2D, RAD17, TNFRSF6B, LGALS8-AS1,
SYNM, ZDHHC21, PROS1, IRF2BP2, TRIM41, PHF6, MAPKAPK2, SMIM14, STK17B, MBD4, CLSTN3, VPS45, UGDH, ARHGEF2, EEF1A2, MED9, SLC12A9, GAK, SSBP2, PHYKPL, SAMD8, NEK2, ZSWIM6, NR3C2, ODF2L,
MGAT5

Low expression (981):
PTPMT1, MOSPD2, FBXO3, PARP16, MTCH2, DDB2, SORD, GLE1, PGAP2, BFSP2, NDUFS3, NAT10, PSMA1, ARFGAP2, MFF, PEX16, HARBI1, JPX, CENPS-CORT, C11orf16, FBXL22, SERGEF, CACNA1A, KBTBD4, SLC2A5,
GLUD2, RRP8, TRAF6, CAPRIN1, MEI1, LYRM4, ELP4, SLC25A26, SULT1A3, PRMT3, CCDC73, EIF3M, DYM, C11orf58, CARM1, MYBPC3, RABEPK, PDHX, NF1, SMAD5-AS1, EXT2, SEMA3G, ZNF771, CENPS, PSMC3,
EIF3F, SOWAHD, BOLA2B, RAG2, ATG13, LOC100507634, TCEANC2, API5, H2BC13, H2AC12, RPAP2, KDM1B, CATIP, UBIAD1, UCN, ALKBH2, SNORA23, WDR88, NUP160, CORT, NLRC3, CRY2, GSDMA, AKR1A1, ASIP,
AKR7A3, MED7, ARHGAP1, RNF8, PSTPIP1, SAAL1, SHLD2, RPS13, RPUSD2, DRC12, RNF5P1, LOC100505564, LOC100507564, LOC100130856, WARS2, CATSPER2P1, KLHL27, PTDSS2, TIMM21, RBFA, FBXO22-AS1, FBXO22, RPP21, ZNF101, FLJ41757, NACA4P,
PPIL1, DCAF4, ARL14EP, HRAS, C18ORF21, PEX12, COMMD9, WAPL, HAUS1, LOC100508408, AKR7L, SIRT3, INCA1, IMMP1L, LDHC, GPR179, ELP2, TMEM139, C2, ZNF200, TAF10, MISFA, EEFSEC, RPP40, MPI,
SCARNA2, GHITM, B4GALT2, GEMIN5, LOC100630918, PODXL2, UBAC2-AS1, RNASEH1-DT, SLIRP-OT1, LOC143666, ADCK2, SLC35A4, RPL23AP7, KIRREL3, DEXI, APIP, LOC100505549, EIF3J-DT, RPL17, RBAK-RBAKDN, DNAJC24, CSTF3, STIM1, ZNF408, LINC00294,
ZNF213-AS1, NUDT3, GLUD1, FBXW9, MTFMT, TIMM10B, PSMD13, SMG1P2, BOLA2, ELL3, TEKT4P2, RBM45, SNORD58B, FDX2, CFL1P1, MCCD1, FANCE, KIF9-AS1, DGKZ, HSP90AB3P, LOC100130987, DHRS4, ZNF653, ANKRD16, ABCA17P,
ZBED1, CKAP5, RHOG, KAT8, MIR210HG, C3orf62, MRPL17, LOC644656, ECSIT, MBD2, RUMY2, PIGN, DHRS4L2, STAB1, LOC100506730, C15orf61, MORN2, ZSWIM7, YY2, RNF113A, GTF2H1, SBF2-AS1, MRPS18B, MATK, PIGW,
CARD9, DUS2, KCNAB1, ALX3, ARFIP2, XXYLT1, SNORA7A, WEE1, RAMAC, LNP1, STEEP1, RRM1, ANKRD37, EIF3CL, TTC27, NDUFAF7, SMAD2, PARS2, GAL3ST3, UBE2G1, HDDC3, POLD2, SLC66A2, MOB2, TTC16,
ATP5F1A, RWDD4, FARS2, METTL15, NUTM2A-AS1, AFG1L, ECE2, LOC100129781, IQCH-AS1, LOC439994, SMIM11, AKIP1, LOC100652758, MRPL22, SNAP29, FOXP3, BMPR1A, GTPBP6, HYPK, UBL7-DT, INO80C, RPUSD3, MED18, MIR3651, TMCO6,
EARS2, SPCS3, IQCK, METTL6, MAP2K5, NTAQ1, PSMG1, PLIN5, SPEF1, TTC17, PDF, C15orf40, NUBPL, LINC01560, MIR4271, RCC1, CCSER2, ATAD1, NUP98, RAD51D, SNX31, MRPL23, SATL1, EIF4E2, PARN,
GEMIN6, NLE1, IFT70B, CHRNE, LINC01128, SLC5A2, LDHAL6A, PSPN, DND1, MRPL37, MTAP, EIF3J, DNPH1, YBX1, CELF1, SNORD103B, RPS10-NUDT3, TMEM80, RNF138, H2AC17, B3GNT4, MIR1915HG, LDHA, TALDO1, USP6,
INPP5B, UBE2MP1, TCP11L1, NR1H3, PDIA3P1, ZNF286A, INO80E, ATP6V1E2, TMEM186, TRAM2-AS1, ACTA1, QSER1, RAD51, MMACHC, LYSMD1, LOC100128361, FAM117B, CCDC34, ZNF407-AS1, MED11, RAB41, MORN1, SNORA69, TKTL1, FAM114A2,
LDHD, NPIPB4, POLR1C, MIR4687, NKAP, DIS3L, SLC25A14, TTC41P, SURF2, BCYRN1, SLX1A-SULT1A3, CCDC121, NDUFAF1, NIT2, IDI2, TFAP4, ZNF271P, LOC389247, STOML2, GART, ZDHHC13, KNOP1, MAPKAP1, OIP5, JPH4,
RBAKDN, CPSF4L, HASPIN, AMBRA1, CPLANE2, H1-4, ZNF341, TRIM39-RPP21, MIS18A, LOC100291105, BCKDK, PSMG4, MRPL45, USP7, TUBGCP4, FPGT-TNNI3K, CCDC43, TRIM3, IPO7, COLEC11, AP4B1-AS1, HEXIM2, LOC100506472, HDAC3, GPANK1,
CCDC112, KIAA1328, RAPGEFL1, MTURN, XPO5, DCAKD, TXNDC12, ADM5, DHRS11, PFDN6, ENTR1, LOC100272217, PAX6, HDIP1, HIPK3, ANKRD53, BLOC1S5, JAGN1, COX5A, MIR4721, MRPL35, METTL8, FER1L5, DFFB, POLR3E,
LOC100288842, CFAP157, GLMN, ADCY3, RPL27A, SLC39A5, VARS2, TXNL4A, SMC6, DDX1, RPL18A, EEF2KMT, ERI3, ZNF624, LOC100506379, DPH5, RPL17-C18orf32, AUNIP, SDHAF4, ZNF24, SNHG21, FDXACB1, SNHG16, URGCP-MRPS24, DEAF1,
WDPCP, LOC100507670, DHRS4L1, SLC25A11, TMEM41B, C1orf50, FXN, POLR3K, PGGT1B, SPTY2D1, PDK1, GMIP, HMGB2, SRM, BCL2L15, PPIL6, CHCHD4, ZCCHC10, LOXL3, TMEM217, AVEN, LOC401068, HIBCH, GPR146, CHAF1B,
KCNQ1OT1, LDB3, RPL5, MIR600, PAM16, NHEJ1, SNORD15A, CEP44, DCPS, MRS2, FECH, AP2A2, FARP2, TIMM44, MRPS15, KXD1, NAP1L4, PTRH1, MRPS24, TP53TG5, MEF2B, TTLL13, CNBD2, MIR3654, ABCB7,
DRC9, SNORD51, MIR1909, GALNT1, KLLN, AP3S1, RASGRF1, RPS14, SBF2, HSD17B12, SNORD16, EBNA1BP2, LSM7, HDDC2, MRM1, ZNF213, ZNF689, CYB5R5, ALKBH3, SPACA9, NACA2, CLPP, WASHC1, CCNY, CLPX,
HDAC8, ZNF300, PANK1, PCP2, ZNF554, ICE2, HNF1A, BLMH, TPT1-AS1, EMILIN1, UQCRHL, DCTPP1, HP11026, TMEM141, TRNAU1AP, PHF7, RPS15, THAP9, AIFM1, COLGALT1, EIF3L, SLC25A17, TMEM151B, LSM2, BBS12,
LOC100287042, XPA, RCN2, MGAT3, TRAPPC3, METTL5, DAXX, SLX9, COPB1, TRPM2, LYRM7, DTD2, ZNF684, FAM86EP, CHCHD6, PIGS, CRLF3, RPL23AP82, CHID1, DCTN5, GMPS, SLC4A1, GGCT, SKA1, RARB,
SEPTIN8, GRK3, HDHD2, HAUS7, H2BC4, ZNF236, CSTPP1, PIGU, FAM220A, ARMC2, RTN4IP1, SPDYE3, PGBD4, SPAG5-AS1, RPS3A, RPL10A, DPH6, ILKAP, BOLA3, PWP2, VDAC1, BTBD10, FANCF, DBIL5P, EEF1A1,
SLC35D4, EIF4G2, ITGAL, LMAN1, C1QBP, RPL27, ASMTL, CA5BP1, USP47, LINC01144, FBXO8, GLTPD2, LOC100129534, SWSAP1, MIR762, SMG1P5, PRMT5-AS1, TMEM161A, ELAC1, PIGZ, RPAP1, TMEM177, CIAO2A, SLC39A6, LOC643387,
STAG1, PRPH, PPT1, SERHL2, KLHL11, KIAA1143, TBCCD1, MIR877, ARB2A, SCARB1, NUP88, MRI1, OSCP1, PDE6G, UBE2D2, ABCE1, FOXD2-AS1, PDSS2, TOLLIP-DT, PPID, NOX1, FPGT, FAAP24, FAR1, PRKAR2A-AS1,
RPS4X, NME2, ISCA1, SLC25A6, SLC25A33, GRPEL2, ARID3A, ZNF396, SLC24A1, ATIC, HSF2BP, FAM86C2P, RABL2B, EEF1AKMT3, BYSL, SYCE2, PIAS2, MIR937, SNORD67, ZXDA, C8orf76, PIGH, JADE3, TADA2A, NT5DC2,
VPS25, LIN7C, NDUFA8, TPGS2, TTLL12, POLA1, APOO, CAD, ZDHHC18, DLG1-AS1, ENDOG, EIF4EBP1, DNAAF8, LINC00852, ALG3, OTX1, MIR1825, CCDC24, MIR3656, HYAL3, MEX3C, GLO1, LOC100131655, ERCC6L2-AS1, SMIM45,
ARRDC3-AS1, SFT2D3, IFT20, COA3, ACTR5, POU5F1, IL17D, GNMT, ZNF79, CDC25C, NKRF, ASTE1, FRS3, SLX1A, ZBTB3, RNF13, TSSK6, RPAIN, ZNF407, TXNL1, FAM216A, XPO6, ASMTL-AS1, TIMM8A, IFT140,
MUC6, LOC100128164, DPH2, ZNF449, RPL35, TSSC4, ARK2N, FAM76A, CA5B, CAGE1, PRIM2, CLCC1, AP4B1, ZFR2, CPT2, G3BP1, RRP7BP, DIPK2A, PIN4, SNORA73B, RAB8A, IER3IP1, ING2, FBXO36, SCAI,
PIGL, MISO1, HERC2P10, CBR4, TOR2A, SPATA33, CCDC167, NARS1, CSK, SLC35C1, LOC654841, TRIM66, WDCP, HDHD5, RPL39, SNHG11, LSM12, SLC25A22, TMEM69, SPAG7, ICAM3, SLC27A4, MT-TM, ZNF812P, ZNF714,
MIR600HG, DOC2A, PPP1R27, SAP30, IFT70A, MRPL50, POLR2J4, TRAPPC8, GNL3L, TSG101, DPH3P1, POLR2F, APOOL, ALG6, SMPD2, TXNRD3, LRP8, INTS14, MAP3K15, PEX26, SNRPA1, SPNS2, RP9P, CTR9, GCSH,
CNN1, EPB41L4A-AS1, ZNF691, EFCAB10, NMNAT1, DTWD2, RBMX2, LSM11, PRMT5, ANKRD13B, FAXDC2, ACP2, TSEN2, GATAD2A, COPS3, LOC100507462, VIL1, LZIC, C6orf136, LSM6, PRKAG1, TUFM, BPHL, PPP2R3B, EFNB1,
RPS15A, ZNF688, SLC5A6, MIR761, TIPIN, TIMCC, LDLRAD1, LINC00310, OXLD1, CYB5D2, LOC642361, MIR4695, UBL7, LOC100506325, CARHSP1, FAT2, IL10RB, TRMO, ANP32B, GNB1L, NME1-NME2, E2F8, RRM2, ZNF782, RSL1D1,
ANP32AP1, CA9, LSM4, LRP4-AS1, MT-TK, BCL7C, FASTKD1, SENP8, MFAP3, CDV3, MRPL19, CORO6, QRSL1, SLC7A1, UNC119, NR2C2AP, ZNF674-AS1, SUMO1P3, OARD1, EIF3IP1, SNORD55, MALINC1, RMND1, SMYD5, ARL13A,
DCTN1-AS1, DFFA, SAPCD1, RAPSN, FHIP1B, DCLRE1B, POLI, NFYC-AS1, SLC9B2, CATSPERQ, PFKL, CALML4, SNRPD3, HNRNPA0, ERCC4, ZKSCAN2, TERT, LPAR5, PMS2P4, GEMIN8P4, MRAP, MINPP1, TMED3, CHRM4, KIAA2013,
MIR4743, COL5A3, TDRD3, CPSF3, INVS, RPLP2, USE1, CTDP1, RASA2, H4C3, GTF2H5, PTRHD1, FAM185A, NSMCE1, STK4-DT, CYP2R1, TMEM183BP, AMER1, SNRNP40, NCK1, ENO3, VCF2, SKIDA1, MIR2277, TMEM131L,
TPRKB, SLC71A3P, MIR621, POTEF, IGFALS, KCNJ14, FLJ44635, LSM10, PIPOX, RDH12, SERBP1, SIRT5, TRUB2, CUL4A, TAGLN, YTHDC2, RN7SL1, TEX10, EIF1B-AS1, MIR1227, NAA60, PRDM11, MPV17L2, COA7, JMJD7,
RUSF1, KANSL1-AS1, SNORD58A, FANCC, NOPCHAP1, TIMMDC1, DNASE1L2, SET, CSNK2B, NHLRC4, ENO1-AS1, PSMD3, IFTAP, SGF29, KDM4A-AS1, HNRNPA1P10, SCIMP, DDX31, MRRF, URI1, ZNF414, RTCA, LOC401010, CNNM3-DT, MON1A,
EXOSC7, CC2D2B, ITGB1BP1, THAP4, MYBBP1A, RNU2-1, RSPO1, SOCS6, SLC25A19, NEIL3, KTI12, MICOS10, RNF26, LRRC23, RPS7, NEK8, ARHGAP9, POTEKP, ALDH18A1, HACL1, ZBTB12, SNORD4B, PSMB6, SNUPN, MIR4761,
ZGLP1, MADD, QARS, ZNF385C, CSTF2
